Gastrointestinal Diseases
Homo sapiens, Comparative Toxicogenomics Database

Identifier: MESH:D005767

Marker or mechanism genes (12):
- GAST (gastrin): PMID 12729842
- KEAP1 (kelch like ECH associated protein 1): PMID 20404090
- NFE2L2 (NFE2 like bZIP transcription factor 2): PMID 20404090
- POMC (proopiomelanocortin): PMID 6254450
- CHD8 (chromodomain helicase DNA binding protein 8): PMID 24998929
- MYLK (myosin light chain kinase): PMID 15621374
- MTHFR (methylenetetrahydrofolate reductase): PMID 19648163
- HNMT (histamine N-methyltransferase): PMID 33310825
- MTR (5-methyltetrahydrofolate-homocysteine methyltransferase): PMID 19159907
- EDN1 (endothelin 1): PMID 16324314
- CSF3 (colony stimulating factor 3): PMID 17047649
- ABCC2 (ATP binding cassette subfamily C member 2): PMID 18381794

Therapeutic target genes (1):
- CCK (cholecystokinin): PMID 7481522
